rno-miR-3557-5p
Rattus norvegicus, miRDB v6.0

Method: targets predicted by MirTarget, scored from 50 to 100; a score above 80 is most likely real

Predicted targets, score 80 to 90 (28):
- Alg2 (ALG2, alpha-1,3/1,6-mannosyltransferase)
- Atrn (attractin)
- Dennd6a (DENN domain containing 6A)
- Spata31f3 (SPATA31 subfamily F member 3)
- Tex36 (testis expressed 36)
- Ube2e3 (ubiquitin-conjugating enzyme E2E 3)
- Pard3 (par-3 family cell polarity regulator)
- Fyttd1 (forty-two-three domain containing 1)
- Bend6 (BEN domain containing 6)
- Zfp637 (zinc finger protein 637)
- Klf15 (KLF transcription factor 15)
- Akap12 (A-kinase anchoring protein 12)
- Mapk6 (mitogen-activated protein kinase 6)
- Tmem95 (transmembrane protein 95)
- Akap13 (A-kinase anchoring protein 13)
- Ank3 (ankyrin 3)
- Foxo3 (forkhead box O3)
- Zfp36l1 (zinc finger protein 36, C3H type-like 1)
- Fign (fidgetin, microtubule severing factor)
- Il9r (interleukin 9 receptor)
- B3galt2 (Beta-1,3-galactosyltransferase 2)
- Rbp7 (retinol binding protein 7)
- Rnf216 (ring finger protein 216)
- Fbxo42 (F-box protein 42)
- Dyrk1a (dual specificity tyrosine phosphorylation regulated kinase 1A)
- Usp24 (ubiquitin specific peptidase 24)
- Zic2 (Zic family zinc finger 2)
- Cdc42bpg (CDC42 binding protein kinase gamma)

Predicted targets, score 90 to 100 (11):
Eef1a1 Anks6 Mapk9 Sidt1 Stxbp5 Brd8 Plxna2 Spag9 Tbc1d5 Tmprss11g Smg7
